# hydrolase activity, acting on carbon-nitrogen (but not peptide) bonds, in cyclic amidines

Organism: Bos taurus
Source: Gene Ontology annotations
Aspect: molecular function
Evidence codes: IEA electronic annotation

Catalysis of the hydrolysis of any non-peptide carbon-nitrogen bond in a cyclic amidine, a compound of the form R-C(=NH)-NH2.

Genes annotated directly (1):
- AICDA (activation induced cytidine deaminase): enables, IEA

Further genes annotated to more specific terms (27):
- ADA (adenosine deaminase)
- ADA2 (adenosine deaminase 2)
- ADAD1 (adenosine deaminase domain containing 1)
- ADAD2 (adenosine deaminase domain containing 2)
- ADAR (adenosine deaminase RNA specific)
- ADARB1 (adenosine deaminase RNA specific B1)
- ADARB2 (adenosine deaminase RNA specific B2 (inactive))
- ADAT1 (adenosine deaminase tRNA specific 1)
- ADAT2 (adenosine deaminase tRNA specific 2)
- AMPD1 (adenosine monophosphate deaminase 1)
- AMPD2 (adenosine monophosphate deaminase 2)
- AMPD3 (adenosine monophosphate deaminase 3)
- APOBEC1 (apolipoprotein B mRNA editing enzyme catalytic subunit 1)
- APOBEC2 (apolipoprotein B mRNA editing enzyme catalytic subunit 2)
- APOBEC3H (apolipoprotein B mRNA editing enzyme catalytic subunit 3H)
- APOBEC3Z1 (apolipoprotein B mRNA editing enzyme, catalytic polypeptide-like 3A)
- ATIC (5-aminoimidazole-4-carboxamide ribonucleotide formyltransferase/IMP cyclohydrolase)
- CDA (cytidine deaminase)
- CDADC1 (cytidine and dCMP deaminase domain containing 1)
- DCTD (dCMP deaminase)
- GCH1 (GTP cyclohydrolase 1)
- GDA (guanine deaminase)
- LACC1 (laccase domain containing 1)
- MAPDA (N6-Methyl-AMP deaminase)
- MTHFD1 (methylenetetrahydrofolate dehydrogenase, cyclohydrolase and formyltetrahydrofolate synthetase 1)
- MTHFD2 (methylenetetrahydrofolate dehydrogenase (NADP+ dependent) 2, methenyltetrahydrofolate cyclohydrolase)
- MTHFD2L (methylenetetrahydrofolate dehydrogenase (NADP+ dependent) 2 like)

Identifier: GO:0016814
Parent terms: is a hydrolase activity, acting on carbon-nitrogen (but not peptide) bonds
Child terms with annotated genes: adenosine deaminase activity (11); cytidine deaminase activity (7); dCMP deaminase activity (2); dCTP deaminase activity (1); guanine deaminase activity (1); cyclohydrolase activity (5); 2'-deoxyadenosine deaminase activity (1); adenosine-phosphate deaminase activity (3)
